# GO0035313 wound healing spreading of epidermal cells

Organism: Homo sapiens
Source: miEAA, miRWalk GO mature

microRNAs (19):
hsa-miR-192-5p, hsa-miR-196b-5p, hsa-miR-145-5p, hsa-miR-744-5p, hsa-miR-484, hsa-miR-31-5p, hsa-miR-98-5p, hsa-miR-128-3p, hsa-miR-132-3p, hsa-miR-215-5p, hsa-mir-31, hsa-miR-148b-3p, hsa-miR-122-5p, hsa-miR-1229-3p, hsa-miR-92a-3p, hsa-miR-10a-5p, hsa-miR-194-5p, hsa-miR-183-5p, hsa-miR-26b-5p
